microRNA set: Slc16a3
Species: Mus musculus
Database: miEAA, NPInter precursor

microRNAs (3):
mmu-mir-125a, mmu-mir-125b-1, mmu-mir-212
